# DNA2

Organism: Homo sapiens
Source: Harmonizome dataset Pathway Commons Protein-Protein Interactions
Set type: interacting protein
Association: protein-protein associations from low-throughput or high-throughput protein-protein interaction data
Measurement: association by data aggregation

DNA replication helicase/nuclease 2. This gene encodes a member of the DNA2/NAM7 helicase family. The encoded protein is a conserved helicase/nuclease involved in the maintenance of mitochondrial and nuclear DNA stability. Mutations in this gene are associated with autosomal dominant progressive external ophthalmoplegia-6 (PEOA6) and Seckel syndrome 8. Alternatively spliced transcript variants have been found for this gene. [provided by RefSeq, Sep 2014] (NCBI Entrez Gene Database, 1763)

Genes (68):
A1BG, A2M, AHSG, ALB, APCS, APOA1, APOA2, APOA4, APOC1, APOC2, APOC3, APOE, APOM, C1R, C1S, C3, C4A, C4BPA, C4BPB, C6, CD5L, CFH, CIAO1, CIAO2B, CLU,
COL6A6, CP, DUOX1, EPYC, F2, FGA, FGB, FGG, FN1, GC, GCC2, HP, HPR, HRG, IGFALS, IGHG2, IGLC2, IGLL5, ITIH2, ITIH4, KIRREL1, KLC1, KNG1, LUM, LYN,
MMS19, NRF1, OPTN, ORM2, PLG, PON1, PON3, RPA1, RPA2, RPA3, SAA2, SAA4, SPTLC2, TTR, UBC, UBE2L3, UPF1, VTN

Link: http://www.ncbi.nlm.nih.gov/gene/1763
